# excitatory synapse (GO:0060076)

Organism: Mus musculus
Source: miEAA, GO Annotations indirect mature

microRNAs (134):
- mmu-miR-1195
- mmu-miR-139-5p
- mmu-miR-1958
- mmu-miR-669e-5p
- mmu-miR-467g
- mmu-miR-199a-3p
- mmu-miR-204-5p
- mmu-miR-34a-5p
- mmu-miR-425-5p
- mmu-miR-876-5p
- mmu-miR-1896
- mmu-miR-15a-5p
- mmu-miR-338-3p
- mmu-miR-743a-3p
- mmu-miR-3085-3p
- mmu-let-7b-5p
- mmu-miR-706
- mmu-miR-297b-5p
- mmu-miR-467b-5p
- mmu-miR-466f-3p
- mmu-miR-1981-5p
- mmu-miR-1894-3p
- mmu-miR-1199-5p
- mmu-miR-3470a
- mmu-miR-5135
- mmu-miR-17-5p
- mmu-miR-301b-3p
- mmu-miR-5125
- mmu-miR-343
- mmu-miR-410-3p
- mmu-miR-541-5p
- mmu-miR-1b-5p
- mmu-miR-297a-5p
- mmu-miR-539-5p
- mmu-miR-466k
- mmu-miR-665-3p
- mmu-miR-382-5p
- mmu-miR-338-5p
- mmu-miR-743b-3p
- mmu-miR-466h-3p
- mmu-miR-3087-3p
- mmu-miR-344e-3p
- mmu-miR-804
- mmu-miR-466q
- mmu-miR-764-3p
- mmu-miR-144-3p
- mmu-miR-362-3p
- mmu-miR-3470b
- mmu-miR-101a-3p
- mmu-miR-136-5p
- mmu-miR-7068-3p
- mmu-miR-19b-3p
- mmu-miR-1971
- mmu-miR-297c-5p
- mmu-miR-327
- mmu-miR-124-3p
- mmu-miR-377-3p
- mmu-miR-9-5p
- mmu-miR-129-5p
- mmu-miR-129-2-3p
- mmu-miR-743b-5p
- mmu-miR-3471
- mmu-miR-466a-3p
- mmu-miR-466l-5p
- mmu-miR-466l-3p
- mmu-miR-3089-5p
- mmu-miR-26a-5p
- mmu-miR-696
- mmu-miR-1903
- mmu-miR-3473c
- mmu-miR-466o-3p
- mmu-miR-466i-3p
- mmu-miR-592-5p
- mmu-miR-1306-5p
- mmu-miR-149-5p
- mmu-miR-759
- mmu-miR-3092-3p
- mmu-miR-1192
- mmu-miR-324-3p
- mmu-miR-451a
- mmu-miR-466e-3p
- mmu-miR-190a-5p
- mmu-miR-466c-3p
- mmu-miR-758-3p
- mmu-miR-218-5p
- mmu-miR-342-3p
- mmu-miR-1897-5p
- mmu-miR-712-5p
- mmu-miR-207
- mmu-miR-3082-5p
- mmu-miR-466i-5p
- mmu-miR-495-3p
- mmu-miR-466m-3p
- mmu-miR-5104
- mmu-miR-101b-3p
- mmu-miR-223-3p
- mmu-miR-669c-3p
- mmu-miR-3110-5p
- mmu-miR-5101
- mmu-miR-3064-5p
- mmu-miR-590-5p
- mmu-miR-467f
- mmu-miR-129-1-3p
- mmu-miR-34b-5p
- mmu-miR-466b-3p
- mmu-miR-21a-5p
- mmu-miR-5119
- mmu-miR-369-3p
- mmu-miR-3108-5p
- mmu-miR-124-5p
- mmu-miR-466d-5p
- mmu-miR-466d-3p
- mmu-miR-7b-5p
- mmu-miR-466p-3p
- mmu-miR-692
- mmu-miR-431-5p
- mmu-miR-7018-3p
- mmu-miR-24-3p
- mmu-miR-344d-3p
- mmu-miR-7023-3p
- mmu-miR-494-3p
- mmu-miR-297b-3p
- mmu-miR-30e-5p
- mmu-miR-329-3p
- mmu-miR-1843b-5p
- mmu-miR-181a-5p
- mmu-miR-374b-5p
- mmu-miR-3572-3p
- mmu-miR-340-5p
- mmu-miR-669n
- mmu-miR-202-5p
- mmu-miR-148a-3p
- mmu-miR-362-5p
- mmu-miR-331-3p
